Organism: Homo sapiens
Source: Harmonizome dataset GeneRIF Biological Term Annotations
Set type: biological term
Association: gene-biological term associations from literature-supported statements describing functions of genes
Measurement: association by literature curation

Genes (19):
ITGA2B, IL1B, HGF, FLT3, MTOR, STAT3, GP1BA, MPL, FLT3LG, EPO, GATA1, HOXA9, TPO, GP6, NUDC, CSF2, MRTFA, IL11, THPO

Gene list: thrombopoietin
Thrombopoietin (THPO) also known as megakaryocyte growth and development factor (MGDF) is a protein that in humans is encoded by the THPO gene. Thrombopoietin is a glycoprotein hormone produced mainly by the liver and the kidney that regulates the production of platelets by the bone marrow. It stimulates the production and differentiation of megakaryocytes, the bone marrow cells that fragment into large numbers of platelets.[1] (Experimental Factor Ontology, EFO_0003236)
